Organism: Macaca mulatta
Source: Gene Ontology annotations
Aspect: molecular function
Evidence codes: IBA biological aspect of ancestor; IEA electronic annotation

Genes annotated directly (3):
- IKBKG (inhibitor of nuclear factor kappa B kinase regulatory subunit gamma): enables, IEA
- MAP3K7 (mitogen-activated protein kinase kinase kinase 7): enables, IEA
- RNF31 (ring finger protein 31): enables, IBA

GO term: linear polyubiquitin binding
Binding to a linear polymer of ubiquitin. Linear ubiquitin polymers are formed by linking the amino-terminal methionine (M1) of one ubiquitin molecule to the carboxy-terminal glycine (G76) of the next.
Identifier: GO:1990450
Synonyms: M1-linked ubiquitin chain binding
Parent terms: is a ubiquitin binding
